autosomal dominant cerebellar ataxia, deafness and narcolepsy
Rattus norvegicus, Alliance of Genome Resources disease annotations

An autosomal dominant cerebellar ataxia that is characterized by ataxia, sensorineal deafness, narcolepsy with cataplexy, and dementia, has material basis in mutation in the DNMT1 gene.

Identifier: DOID:0050968
Synonyms: ADCADN; cerebellar ataxia, deafness, and narcolepsy
Parent terms: is a sensorineural hearing loss; is a autosomal dominant cerebellar ataxia; is a narcolepsy
Evidence codes: IEA electronic annotation

Associated genes (1):
- Dnmt1 (DNA methyltransferase 1): implicated via orthology, IEA based on DNMT1 (Hsa)
